Organism: Homo sapiens
Source: Rat Genome Database disease ontology annotations
Evidence codes: EXP inferred from experiment; ISO sequence orthology

Genes annotated directly (2):
- ALAD (aminolevulinate dehydratase): EXP from CTD PMID:21439310
- EP300 (EP300 lysine acetyltransferase): ISO PMID:24291742

Further genes annotated to more specific terms (1):
- SLC6A1 (solute carrier family 6 member 1)

Disease: Nervous System Lead Poisoning
Injury to the nervous system secondary to exposure to lead compounds. Two distinct clinical patterns occur in children (LEAD POISONING, NERVOUS SYSTEM, CHILDHOOD) and adults (LEAD POISONING, NERVOUS SYSTEM, ADULT). In children, lead poisoning typically produces an encephalopathy. In adults, exposure to toxic levels of lead is associated with a peripheral neuropathy.
Identifier: DOID:9007159
Synonyms: Lead-Induced Nervous System Diseases; Lead Neurotoxicity Syndrome; Lead Neurotoxicity Syndromes; Nervous System Plumbism; Neurologic Lead Poisoning; Neurologic Plumbism
Parent terms: is a Heavy Metal Poisoning, Nervous System; is a Lead Poisoning
Child terms with annotated genes: Nervous System Lead Poisoning, Adult (1)
